# negative regulation of integrin activation

Organism: Canis lupus familiaris
Source: Gene Ontology annotations
Aspect: biological process
Evidence codes: IEA electronic annotation

Any process that stops, prevents, or reduces the frequency, rate, or extent of integrin activation.

Genes annotated directly (1):
- JAM3 (junctional adhesion molecule 3): involved in, IEA

Identifier: GO:0033624
Synonyms: negative regulation of integrin complex activation
Parent terms: is a negative regulation of protein-containing complex assembly; is a regulation of integrin activation
Regulates: negatively regulates integrin activation
